# abnormal intercalated disc morphology

Organism: Mus musculus (genes given as human orthologs)
Source: Harmonizome dataset MPO Gene-Phenotype Associations
Set type: phenotype
Association: gene-phenotype associations from phenotyping studies of knockout mice
Measurement: association by various assays depending on phenotype

any structural anomaly in the electron dense junctional complex, at the end to end contacts of cardiac muscle cells, that contains two types of membrane junctions i.e. gap junctions and desmosomes; the intercalated discs permit communication between the cells such that there is a sequential contraction of the cells from the bottom of the ventricle to the top, facilitating maximal ejection of blood from the ventricle during contraction (Mammalian Phenotype Ontology, MP_0006267)

Genes (12):
ATE1, CALR, CSRP2, CSRP3, DES, ESR2, IGHMBP2, JUP, PLEC, VCL, XIRP1, XIRP2

Link: http://www.informatics.jax.org/searches/Phat.cgi?id=MP:0006267
